Murine minute virus (STRAIN MVMI): curated Gene Ontology annotations
Source: UniProt-GOA
Evidence codes: ISS sequence or structural similarity

host cell nucleus (cellular component, GO:0042025)
- NS1 (Initiator protein NS1): located in, ISS

ATP hydrolysis activity (molecular function, GO:0016887)
- NS1: enables, ISS
